Organism: Homo sapiens
Source: Harmonizome dataset HMDB Metabolites of Enzymes
Set type: metabolite
Association: protein-metabolite associations by manual literature curation
Measurement: association by literature curation

Genes (34):
APOA1 APOA4 APOA5 APOB APOC3 APOE CD36 CEL CES1 CETP CPT1A CPT1B CPT2 DGAT1 DGAT2 LIPA LIPC LIPE LIPF LIPG LPL MGLL MOGAT1 MOGAT2 MOGAT3
MTTP P4HB PLB1 PNLIP PNLIPRP1 PNLIPRP2 PNPLA3 PNPLA4 SLC27A1

Set: TG(24:1(15Z)/20:4(8Z,11Z,14Z,17Z)/20:2n6)
Link: http://www.hmdb.ca/metabolites/HMDB52320
